Gene list: ACD
Species: Homo sapiens
Database: Harmonizome dataset Pathway Commons Protein-Protein Interactions
Description: adrenocortical dysplasia homolog (mouse). This gene encodes a protein that is involved in telomere function. This protein is one of six core proteins in the telosome/shelterin telomeric complex, which functions to maintain telomere length and to protect telomere ends. Through its interaction with other components, this protein plays a key role in the assembly and stabilization of this complex, and it mediates the access of telomerase to the telomere. Multiple transcript variants encoding different isoforms have been found for this gene. This gene, which is also referred to as TPP1, is distinct from the unrelated TPP1 gene on chromosome 11, which encodes tripeptidyl-peptidase I. [provided by RefSeq, Jul 2008] (NCBI Entrez Gene Database, 65057)
Link: http://www.ncbi.nlm.nih.gov/gene/65057
Set type: interacting protein
Association: protein-protein associations from low-throughput or high-throughput protein-protein interaction data
Measurement: association by data aggregation

Genes (71):
EIF3G, SULT1C2, HSP90AB1, UBC, TRIM16, LASP1, NUDC, TUBB2A, ENO2, TAGLN, IVL, PAGE2, TERT, IPO5, DBNL, STUB1, NRF1, UPF1, TOMM34, LDHA, APOBEC3F, TERF2, NUDCD2, TRIM15, FAM131B,
YWHAE, PFKP, POT1, TINF2, LGALSL, FKBP6, TUBB4B, ZFP36L1, TERF1, AFAP1L2, BAG3, CTTN, USP7, STIP1, LRRC25, SBDS, ACTB, ENSA, AIPL1, ZNF790, NCDN, GAPDH, ANKMY2, TERF2IP, DCX,
RGS3, STN1, XRCC6, RBKS, RECQL4, DBN1, TBCD, ADPRH, PDLIM2, DPYSL3, CKB, PGM2, TBC1D10A, LLGL1, PEX5, HNF4A, EIF4B, CUL5, ANXA8, RPS27A, RPSA
